# 276 min post first-cleavage Ce

Organism: Caenorhabditis elegans
Source: WormBase development annotations

The time period encompassing the 276th minute post first cleavage at 20 Centigrade with respect to Sulston's lineage tree.

Genes expressed at this stage: WBPaper00040986 (79):
- madf-10 (MADF domain-containing protein)
- nhr-23 (Nuclear hormone receptor family member nhr-23)
- ceh-43 (Homeobox domain-containing protein;Homeobox protein ceh-43)
- elt-1 (GATA-type domain-containing protein;Transcription factor elt-1)
- elt-6 (Transcription factor elt-6)
- attf-4 (AT hook-containing protein attf-4)
- tbx-9 (T-box transcription factor tbx-9)
- lsy-27 (Zinc finger protein lsy-27)
- sup-37 (C2H2-type domain-containing protein)
- nfyb-1 (Nuclear transcription factor Y subunit nfyb-1)
- glp-1 (glp-1/Notch intracellular domain)
- ceh-21 (Homeobox protein ceh-21)
- ges-1 (Gut esterase 1)
- nhr-69 (Nuclear hormone receptor family member nhr-69)
- tbx-8 (T-box transcription factor tbx-8)
- egl-27 (Egg-laying defective protein 27;GATA-type domain-containing protein)
- egl-5 (Homeobox protein egl-5)
- ceh-16 (Homeobox protein engrailed-like ceh-16)
- hlh-3 (Helix-loop-helix protein 3)
- mab-5 (Homeobox protein mab-5)
- zip-8 (bZIP transcription factor 8)
- sma-9 (Transcription factor sma-9)
- nhr-2 (Nuclear hormone receptor family member nhr-2)
- pros-1 (Homeobox protein prospero homolog 1)
- pha-4 (Defective pharyngeal development protein 4)
- ceh-36 (Homeobox protein ceh-36)
- eef-1A.1 (Elongation factor 1-alpha)
- saeg-2 (Suppressor of activated egl-4 protein 2)
- mnm-2 (Zinc finger protein mnm-2)
- nhr-68 (NR LBD domain-containing protein;Nuclear hormone receptor family member nhr-68)
- lin-11 (Protein lin-11)
- ceh-6 (Homeobox protein ceh-6)
- cnd-1 (Neurogenic differentiation factor 1)
- eor-1 (C2H2-type domain-containing protein;Zinc finger protein)
- dhhc-10 (Palmitoyltransferase)
- ama-1 (DNA-directed RNA polymerase II subunit RPB1)
- tbx-11 (Putative T-box protein 11)
- lin-26 (Transcription factor lin-26)
- moe-3 (CCCH-type zinc finger protein moe-3)
- tlp-1 (Zinc finger protein tlp-1)
- tbx-35 (T-box transcription factor tbx-35)
- F21D5.9 (C2H2-type domain-containing protein)
- gadr-1 (pseudo)
- hlh-16 (BHLH domain-containing protein)
- mir-57 (ncRNA)
- myrf-2 (Myelin regulatory factor homolog 2, N-terminal)
- B0310.2 (C2H2-type domain-containing protein;Putative zinc finger protein B0310.2)
- cdc-5L (Cell division cycle 5-like protein)
- nhr-25 (Nuclear hormone receptor family member nhr-25)
- sdz-28 (BTB domain-containing protein)
- C50F7.5 (Basic proline-rich protein)
- dpl-1 (Transcription factor dpl-1)
- R144.3 (C2H2-type domain-containing protein)
- lin-32 (Protein lin-32)
- vab-7 (Homeobox protein vab-7)
- tps-2 (Alpha,alpha-trehalose-phosphate synthase;Trehalose-6-phosphate phosphatase C-terminal domain-containing protein)
- ceh-32 (Homeobox protein ceh-32)
- C25D7.10 (TPT domain-containing protein)
- rad-54.L2 (Helicase ARIP4;Helicase ATP-binding domain-containing protein)
- unc-130 (Forkhead box protein unc-130)
- swsn-7 (ARID domain-containing protein;SWI/SNF chromatin remodeling complex subunit swsn-7)
- pgp-3 (Multidrug resistance protein pgp-3)
- nhr-171 (Nuclear receptor domain-containing protein)
- F16B12.6 (DUF7747 domain-containing protein)
- nhr-67 (Nuclear hormone receptor family member nhr-67)
- alr-1 (Homeobox ARX homolog alr-1)
- dsl-1 (Delta-like protein dsl-1)
- fkh-4 (Forkhead box protein fkh-4)
- die-1 (C2H2-type domain-containing protein)
- rbm-26 (C3H1-type domain-containing protein;RRM domain-containing protein)
- ceh-41 (Homeobox domain-containing protein)
- T22C8.3 (C2H2-type domain-containing protein)
- mep-1 (MOG interacting and ectopic P-granules protein 1)
- pal-1 (Homeobox protein pal-1)
- pbrm-1 (Bromo domain-containing protein;HMG box domain-containing protein)
- dpy-31 (Zinc metalloproteinase dpy-31)
- lin-39 (Homeobox protein lin-39)
- cep-1 (Transcription factor cep-1)
- nhr-49 (NR LBD domain-containing protein;Nuclear hormone receptor family member nhr-49)

Identifier: WBls:0000387
Parent terms: is a occurrent; is a C. elegans life stage occurring during gastrulation; part of gastrulating embryo Ce
